regulation of mitotic nuclear division
Mus musculus, miEAA, miRPathDB GO Biological process mature

microRNAs (4):
mmu-miR-142a-5p mmu-miR-186-5p mmu-miR-1932 mmu-miR-450a-5p
